mRNA catabolic process
Homo sapiens, miEAA, miRPathDB GO Biological process mature

microRNAs (53):
hsa-let-7a-5p, hsa-let-7b-5p, hsa-let-7e-5p, hsa-miR-100-5p, hsa-miR-1180-3p, hsa-miR-125a-5p, hsa-miR-125b-5p, hsa-miR-1296-5p, hsa-miR-139-5p, hsa-miR-148a-3p, hsa-miR-149-5p, hsa-miR-155-5p, hsa-miR-15b-5p, hsa-miR-16-5p, hsa-miR-17-3p, hsa-miR-181b-5p, hsa-miR-182-5p, hsa-miR-186-5p, hsa-miR-18a-3p, hsa-miR-18a-5p, hsa-miR-193b-3p, hsa-miR-20a-5p, hsa-miR-218-5p, hsa-miR-22-3p, hsa-miR-221-3p,
hsa-miR-222-3p, hsa-miR-23a-3p, hsa-miR-25-3p, hsa-miR-26a-5p, hsa-miR-29a-3p, hsa-miR-30c-5p, hsa-miR-31-5p, hsa-miR-324-3p, hsa-miR-324-5p, hsa-miR-331-3p, hsa-miR-34c-3p, hsa-miR-378a-3p, hsa-miR-410-3p, hsa-miR-423-3p, hsa-miR-423-5p, hsa-miR-484, hsa-miR-505-3p, hsa-miR-505-5p, hsa-miR-615-3p, hsa-miR-625-3p, hsa-miR-652-3p, hsa-miR-744-5p, hsa-miR-877-3p, hsa-miR-877-5p, hsa-miR-92a-3p,
hsa-miR-92b-3p, hsa-miR-96-5p, hsa-miR-99a-5p
